Organism: Drosophila melanogaster
Source: FlyBase phenotype annotations (phenotypic class, or the anatomical structure affected)
Aspect: phenotypic class

Genes whose perturbation gives this phenotype (3):
- vas (vasa): vas<AS> PMID:19584931
- CTCF (CTCF): CTCF<EY15833> PMID:20673338; CTCF<30> PMID:20673338
- p38a (p38a MAP kinase): p38a<1> PMID:21703449

Phenotype: non-enhancer of variegation
Genotype g1 is a non-enhancer of variegation of the phenotype due to genotype g2 if, and only if, g2 has a variegated phenotype and the degree of variegation caused by g1g2 is not greater than that caused by g2 alone.
Identifier: FBcv:0000380
Parent terms: is a phenotype
